Histone-lysine N-methyltransferase SMYD3 (SMYD3)
Therapeutic Target Database, preclinical target

Gene: SMYD3
Synonyms: SET and MYND domain-containing protein 3; Zinc finger MYND domain-containing protein 1
EC number: EC 2.1.1.354
Function: Histone methyltransferase. Specifically methylates 'Lys-4' of histone H3, inducing di- and tri-methylation, but not monomethylation . Also methylates 'Lys-5' of histone H4. Plays an important role in transcriptional activation as a member of an RNA polymerase complex. Binds DNA containing 5'-CCCTCC-3' or 5'-GAGGGG-3' sequences.

Drugs by highest clinical status
Preclinical: EPZ028862; EPZ031686; EPZ0330456; GSK2807
